Organism: Homo sapiens
Source: Enrichr library DisGeNET
Set type: genes associated with a disease
Resource: https://www.disgenet.org

Genes (18):
- POMT2 (protein O-mannosyltransferase 2)
- POMGNT1 (protein O-linked mannose N-acetylglucosaminyltransferase 1 (beta 1,2-))
- SMAD4 (SMAD family member 4)
- CAVIN1 (caveolae associated protein 1)
- HSPG2 (heparan sulfate proteoglycan 2)
- CAV3 (caveolin 3)
- PLIN1 (perilipin 1)
- PRPS1 (phosphoribosyl pyrophosphate synthetase 1)
- SHOX (SHOX homeobox)
- MSTN (myostatin)
- FOS (Fos proto-oncogene, AP-1 transcription factor subunit)
- LMNA (lamin A/C)
- FKTN (fukutin)
- SCN4A (sodium voltage-gated channel alpha subunit 4)
- BSCL2 (BSCL2 lipid droplet biogenesis associated, seipin)
- AGPAT2 (1-acylglycerol-3-phosphate O-acyltransferase 2)
- PPARG (peroxisome proliferator activated receptor gamma)
- CAV1 (caveolin 1)

Gene set: Skeletal muscle hypertrophy
